Ataxia
Homo sapiens, Rat Genome Database disease ontology annotations

Impairment of the ability to perform smoothly coordinated voluntary movements. This condition may affect the limbs, trunk, eyes, pharynx, larynx, and other structures. Ataxia may result from impaired sensory or motor function. Sensory ataxia may result from posterior column injury or PERIPHERAL NERVE DISEASES. Motor ataxia may be associated with CEREBELLAR DISEASES; CEREBRAL CORTEX diseases; THALAMIC DISEASES; BASAL GANGLIA DISEASES; injury to the RED NUCLEUS; and other conditions.

Identifier: DOID:9004866
Synonyms: Appendicular Ataxia; Appendicular Ataxias; Ataxias; Ataxy; Coordination Impairment; Coordination Impairments
Parent terms: is a Dyskinesias
Child terms with annotated genes: Arts syndrome (2); coenzyme Q10 deficiency disease (12); hereditary ataxia (331); hypomyelinating leukodystrophy 7 (6); Christianson syndrome (9); retinopathy-sensory neuropathy syndrome (2); stress-induced childhood-onset neurodegeneration with variable ataxia and seizures (1); neurodevelopmental disorder with ataxia and brain abnormalities (1); progressive ataxia absent speech neurodevelopmental disorder with poor growth and dysmorphic facies (1); PHARC syndrome (1); spondyloepimetaphyseal dysplasia, Genevieve-type (1); hypotonia, ataxia, and delayed development syndrome (1); neurodevelopmental disorder with eye movement abnormalities and ataxia (1); Joubert syndrome 7 (3); optic atrophy 10 (1); progressive myoclonus epilepsy 1B (1); Behr syndrome (1); COACH syndrome (5); Partington syndrome (1); Myokymia 1 (1); Childhood-onset Neurodegeneration with Ataxia, Tremor, Optic Atrophy, and Cognitive Decline (1); Spinocerebellar Ataxias (307); Gait Ataxia (87); Neurodevelopmental Disorder with Impaired Intellectual Development, Hypotonia, and Ataxia (1); Cerebroretinal Microangiopathy with Calcifications and Cysts (3); NEURODEVELOPMENTAL DISORDER WITH IMPAIRED LANGUAGE AND ATAXIA AND WITH OR WITHOUT SEIZURES (1); Global Developmental Delay, Progressive Ataxia, and Elevated Glutamine (1); Abetalipoproteinemia Neuropathy (1); ATAXIA, INTENTION TREMOR, AND HYPOTONIA SYNDROME, CHILDHOOD-ONSET (1); Neurodegeneration with Ataxia and Late-Onset Optic Atrophy (1); Leukoencephalopathy with Ataxia (1); NEURODEVELOPMENTAL DISORDER WITH ATAXIA, HYPOTONIA, AND MICROCEPHALY (1); ATAXIA, PROGRESSIVE SEIZURES, MENTAL DETERIORATION, AND HEARING LOSS (1); HYPOTONIA, ATAXIA, DEVELOPMENTAL DELAY, AND TOOTH ENAMEL DEFECT SYNDROME (1)
Further genes annotated only to more specific terms: 306
Evidence codes: EXP inferred from experiment; IAGP association of genotype and phenotype; ISO sequence orthology

Genes annotated directly (240):
- ABCA4: IAGP from ClinVar PMID:11017087
- ABCB7: EXP from CTD PMID:16892088
- ACTB: IAGP from ClinVar PMID:12325076
- ADCY5: IAGP from ClinVar PMID:11310626; IAGP from ClinVar PMID:16199547
- ADGRV1: IAGP from ClinVar PMID:25741868
- ADSL: IAGP from ClinVar PMID:28492532
- AHDC1: IAGP from ClinVar PMID:25741868
- AHI1: IAGP from ClinVar PMID:25741868
- ALDH7A1: IAGP from ClinVar PMID:16491085
- ANO5: IAGP from ClinVar PMID:22336395
- AP4M1: IAGP from ClinVar PMID:24700674
- ARCN1: EXP from CTD PMID:20502676
- ARFGEF1: IAGP from ClinVar PMID:25741868
- ARID1B (AT-rich interaction domain 1B): IAGP from ClinVar PMID:23815551
- ARID2: IAGP from ClinVar PMID:25741868
- ARSA: IAGP from ClinVar PMID:25741868
- ARSL: IAGP from ClinVar PMID:12567415
- ASH1L: IAGP from ClinVar PMID:25363760
- ASS1: IAGP from ClinVar PMID:12815590
- ATCAY: ISO PMID:14556008
- ATM: IAGP from ClinVar PMID:11298136; IAGP from ClinVar PMID:23807571
- ATP1A3: IAGP from ClinVar; IAGP from ClinVar PMID:20301294; IAGP from ClinVar PMID:22924536; 3 more
- ATP7A: EXP from CTD PMID:22815746
- ATP7B: IAGP from ClinVar PMID:25741868
- BCKDK: IAGP from ClinVar PMID:25741868
- BDNF: ISO PMID:9712667
- BPTF: IAGP from ClinVar PMID:25741868
- BRSK2: IAGP from ClinVar PMID:25741868
- C19orf12: IAGP from ClinVar PMID:21981780; IAGP from ClinVar PMID:23166001; IAGP from ClinVar PMID:25741868
- CA8: IAGP from ClinVar PMID:25741868
- CACNA1A: EXP from CTD PMID:17376154; IAGP from ClinVar PMID:10024348; IAGP from ClinVar PMID:10987655; 9 more
- CACNA1G: IAGP from ClinVar PMID:25741868
- CACNA2D2: EXP from CTD PMID:14660671
- CACNB4: EXP from CTD PMID:10762541
- CALM1 (calmodulin 1): IAGP from ClinVar PMID:25741868
- CARD11: IAGP from ClinVar PMID:25741868
- CASK: IAGP from ClinVar PMID:25741868
- CBS (cystathionine beta-synthase): IAGP from ClinVar PMID:10363126
- CC2D2A: IAGP from ClinVar PMID:19777577
- CCDC88C: IAGP from ClinVar PMID:18414213
- CDH23: IAGP from ClinVar PMID:25741868
- CDK13: IAGP from ClinVar PMID:25741868
- CEP290: IAGP from ClinVar PMID:16682970
- CFTR: IAGP from ClinVar PMID:11280952
- CHCHD10: IAGP from ClinVar PMID:24934289
- CHD2: IAGP from ClinVar PMID:23708187; IAGP from ClinVar PMID:25741868
- CHD7: IAGP from ClinVar PMID:17684005; IAGP from ClinVar PMID:25741868
- CIT: ISO PMID:11086988
- CLCN4: IAGP from ClinVar PMID:25741868
- CNKSR2: IAGP from ClinVar PMID:25741868
- CNTN1 (contactin 1): ISO PMID:10595523
- COL4A1: IAGP from ClinVar PMID:25741868
- COQ8A: IAGP from ClinVar PMID:22036850; IAGP from ClinVar PMID:25741868
- CP: EXP from CTD PMID:12572680
- CPLANE1: IAGP from ClinVar PMID:24178751
- CPLX1: ISO PMID:11163241; ISO PMID:31875236
- CREBBP: IAGP from ClinVar PMID:18414213
- CTDP1: IAGP from ClinVar PMID:25741868
- CTNNB1: IAGP from ClinVar PMID:23033978; IAGP from ClinVar PMID:25741868
- CWF19L1 (CWF19 like cell cycle control factor 1): IAGP from ClinVar PMID:25741868
- DARS2: IAGP from ClinVar PMID:17384640
- DCX: IAGP from ClinVar PMID:11071144
- DDO: EXP from CTD PMID:25979765
- DDX3X: IAGP from ClinVar PMID:25741868
- DLG3: IAGP from ClinVar PMID:25741868
- DMD (dystrophin): EXP from CTD PMID:30074247
- DNMT1: IAGP from ClinVar PMID:25741868
- DOK7: IAGP from ClinVar PMID:16917026
- DPF1: IAGP from ClinVar PMID:25741868
- DYNC1H1: IAGP from ClinVar PMID:25741868
- DYRK1A: IAGP from ClinVar PMID:25741868
- EBF3: IAGP from ClinVar PMID:25741868
- ECHS1: IAGP from ClinVar PMID:25741868
- EDN3: IAGP from ClinVar PMID:25356970
- EGR3: EXP from CTD PMID:16091474
- EIF2AK2: IAGP from ClinVar PMID:25741868
- EIF2B5: IAGP from ClinVar PMID:25741868
- ELOVL4: IAGP from ClinVar PMID:25741868
- ERCC2: IAGP from ClinVar PMID:25741868
- ERCC4: IAGP from ClinVar PMID:20221251
- ERCC6 (ERCC excision repair 6, chromatin remodeling factor): IAGP from ClinVar PMID:18628313
- EYA1: IAGP from ClinVar PMID:17576681
- FA2H: IAGP from ClinVar PMID:15337768; IAGP from ClinVar PMID:20853438; IAGP from ClinVar PMID:25741868
- FGA: IAGP from ClinVar PMID:25741868
- FH: IAGP from ClinVar PMID:28492532
- FLNA: IAGP from ClinVar PMID:28492532
- FLVCR1: IAGP from ClinVar PMID:21070897; IAGP from ClinVar PMID:28492532
- GABRA1: EXP from CTD PMID:12404077
- GABRA4: EXP from CTD PMID:16091474
- GABRB2: IAGP from ClinVar PMID:25741868
- GALNS: IAGP from ClinVar PMID:25741868
- GJB2: IAGP from ClinVar PMID:10204859; IAGP from ClinVar PMID:10376574
- GJC2: IAGP from ClinVar PMID:25741868
- GLB1: IAGP from ClinVar PMID:15714521
- GLS: IAGP from ClinVar PMID:25741868
- GRIN2B (glutamate ionotropic receptor NMDA type subunit 2B): IAGP from ClinVar PMID:25741868
- HACE1: IAGP from ClinVar PMID:25741868
- HARS1: IAGP from ClinVar PMID:25741868
- HCN1: EXP from CTD PMID:19747469
- HCN2: IAGP from ClinVar PMID:25741868
- HEPACAM: IAGP from ClinVar PMID:29389947
- HEXA: IAGP from ClinVar PMID:12108829
- HFE (homeostatic iron regulator): IAGP from ClinVar PMID:10381492
- HIBCH: IAGP from ClinVar PMID:25741868
- HMGCS2: IAGP from ClinVar PMID:33045405
- HPDL: IAGP from ClinVar PMID:25741868
- IL1RAPL1: IAGP from ClinVar PMID:25741868
- IRF2BPL (interferon regulatory factor 2 binding protein like): IAGP from ClinVar PMID:25741868
- ITPR1: IAGP from ClinVar PMID:10664581; IAGP from ClinVar PMID:12824425; IAGP from ClinVar PMID:25741868; 1 more
- KAT6B: IAGP from ClinVar PMID:25741868
- KAT8: IAGP from ClinVar PMID:25741868
- KBTBD13: IAGP from ClinVar PMID:25741868
- KCNA1: IAGP from ClinVar PMID:23349320; IAGP from ClinVar PMID:26467025
- KCNB1: IAGP from ClinVar PMID:23705070
- KCNC3: IAGP from ClinVar PMID:16501573
- KCND2: IAGP from ClinVar PMID:10729221
- KCNJ10 (potassium inwardly rectifying channel subfamily J member 10): IAGP from ClinVar; IAGP from ClinVar PMID:32581362
- KCNJ11: IAGP from ClinVar PMID:25741868
- KCNMA1: IAGP from ClinVar PMID:25741868
- KCTD7: IAGP from ClinVar PMID:25741868
- KDM5C: IAGP from ClinVar PMID:25741868
- KIF11: IAGP from ClinVar PMID:25741868
- KIF1A: IAGP from ClinVar PMID:25265257; IAGP from ClinVar PMID:25741868
- KIF1C: IAGP from ClinVar PMID:25741868
- KIF4A: IAGP from ClinVar PMID:25741868
- KIF7: IAGP from ClinVar PMID:25741868
- KMT2D: IAGP from ClinVar PMID:20711175
- KYNU: IAGP from ClinVar PMID:25741868
- L1CAM: IAGP from ClinVar PMID:10797421; IAGP from ClinVar PMID:25741868
- L2HGDH: IAGP from ClinVar PMID:16134148
- LAMA2: IAGP from ClinVar PMID:16199547; IAGP from ClinVar PMID:25741868
- LINS1: IAGP from ClinVar PMID:25741868
- MAN2B1: IAGP from ClinVar PMID:15035660
- MAPK8IP3: IAGP from ClinVar PMID:25741868
- MAPT: EXP from CTD PMID:31783120
- MECP2 (methyl-CpG binding protein 2): IAGP from ClinVar PMID:10767337
- MED12: IAGP from ClinVar PMID:25741868
- MFN2: IAGP from ClinVar PMID:25741868
- MFSD8: IAGP from ClinVar PMID:17564970
- MGME1: IAGP from ClinVar PMID:25741868
- MME: IAGP from ClinVar PMID:28492532
- MORC2: IAGP from ClinVar PMID:25741868
- MSH6: IAGP from ClinVar PMID:15483016
- MSTO1 (misato mitochondrial distribution and morphology regulator 1): IAGP from ClinVar PMID:25741868
- MT-ATP6: IAGP PMID:19626676
- MT-CYB: IAGP from ClinVar PMID:28027978
- MT-TE: IAGP from ClinVar PMID:17266923
- MT-TK: IAGP from ClinVar PMID:12784281
- MT-TL1: IAGP from ClinVar PMID:10356136; IAGP from ClinVar PMID:10799437
- MT-TS1: IAGP from ClinVar PMID:10094190
- MTR: IAGP from ClinVar PMID:25741868
- MYT1L: IAGP from ClinVar PMID:25741868
- NAXD: IAGP from ClinVar PMID:25741868
- NBAS (NBAS subunit of NRZ tethering complex): IAGP from ClinVar PMID:25741868
- NDUFS1: IAGP from ClinVar PMID:25741868
- NDUFV1: IAGP from ClinVar PMID:23631824
- NEFL: IAGP from ClinVar PMID:12477167
- NGLY1: IAGP from ClinVar PMID:24651605; IAGP from ClinVar PMID:25741868
- NLRP3: EXP from CTD PMID:32014472
- NPC1: EXP from CTD PMID:21273508; IAGP from ClinVar PMID:10521290; IAGP from ClinVar PMID:12401890; 1 more
- NUBPL: IAGP from ClinVar PMID:20818383; IAGP from ClinVar PMID:23553477
- NUDT2: IAGP from ClinVar PMID:25741868
- NUS1: IAGP from ClinVar PMID:25741868
- OGT: IAGP from ClinVar PMID:25741868
- OPA1: IAGP from ClinVar PMID:17722006
- OSGEP: IAGP from ClinVar PMID:25741868
- PAFAH1B1: IAGP from ClinVar PMID:10441340
- PAK1: IAGP from ClinVar PMID:25741868
- PANK2: IAGP from ClinVar PMID:11479594
- PEX6: IAGP from ClinVar PMID:19877282
- PHIP: IAGP from ClinVar PMID:25741868
- PLA2G6: IAGP from ClinVar PMID:16783378; IAGP from ClinVar PMID:32581362
- PMM2: IAGP from ClinVar PMID:10386614; IAGP from ClinVar PMID:32581362
- PNKP: IAGP from ClinVar PMID:17576681; IAGP from ClinVar PMID:25728773
- PNPLA6: IAGP from ClinVar PMID:25033069; IAGP from ClinVar PMID:25741868
- PNPT1: IAGP from ClinVar PMID:17576681
- POLG: IAGP from ClinVar PMID:11431686; IAGP from ClinVar PMID:11555352; IAGP from ClinVar PMID:12210792; 5 more
- POLR3A: IAGP from ClinVar PMID:16199547; IAGP from ClinVar PMID:21855841; IAGP from ClinVar PMID:25741868; 1 more
- POLR3B: IAGP from ClinVar PMID:22036172; IAGP from ClinVar PMID:22855961; IAGP from ClinVar PMID:25339210
- PPP1R3F: IAGP from ClinVar PMID:25741868
- PPP2R5C: IAGP from ClinVar PMID:25741868
- PRKCG: IAGP from ClinVar PMID:25741868
- PTEN: IAGP from ClinVar PMID:10555148; ISO PMID:11726926
- PUF60: IAGP from ClinVar PMID:25741868
- PURA (purine rich element binding protein A): IAGP from ClinVar; IAGP from ClinVar PMID:25741868
- QARS1: IAGP from ClinVar PMID:24656866
- RAB11A: IAGP from ClinVar PMID:25741868
- RAB3A: IAGP from ClinVar PMID:25741868
- RELN: ISO PMID:7715726
- RNU12: IAGP from ClinVar PMID:25741868
- RNU4-2: IAGP from ClinVar PMID:25741868
- RYR1: IAGP from ClinVar PMID:25741868
- SACS: IAGP from ClinVar PMID:25741868
- SAMD9L: IAGP from ClinVar PMID:25741868
- SCN2A: IAGP from ClinVar PMID:23934111
- SCN4A: IAGP from ClinVar PMID:25741868
- SCN8A: EXP from CTD PMID:19261867; IAGP from ClinVar PMID:25741868
- SEMA6B: IAGP from ClinVar PMID:25741868
- SETD5: IAGP from ClinVar PMID:24680889
- SETX: IAGP from ClinVar PMID:25741868
- SLC2A1: EXP from CTD PMID:11603379
- SLC52A2: IAGP from ClinVar PMID:22864630
- SLC6A1: IAGP from ClinVar PMID:25741868
- SMARCA2 (SWI/SNF related BAF chromatin remodeling complex subunit ATPase 2): IAGP from ClinVar PMID:22366787
- SMPD4: IAGP from ClinVar PMID:25741868
- SNAPC4: IAGP from ClinVar PMID:36965478
- SNCA: EXP from CTD PMID:31783120
- SOX2 (SRY-box transcription factor 2): EXP from CTD PMID:29732603
- SPG11: IAGP from ClinVar PMID:18079167
- SPG7: IAGP from ClinVar PMID:16534102; IAGP from ClinVar PMID:21623769; IAGP from ClinVar PMID:25741868
- SPTAN1: IAGP from ClinVar PMID:25741868
- SPTBN2: IAGP from ClinVar PMID:25741868
- SQSTM1: IAGP from ClinVar PMID:25741868
- SRCAP: IAGP from ClinVar PMID:25741868
- STUB1: IAGP from ClinVar; IAGP from ClinVar PMID:10330192; IAGP from ClinVar PMID:24719489; 1 more
- STXBP1: IAGP from ClinVar PMID:20887364; IAGP from ClinVar PMID:23858467; IAGP from ClinVar PMID:25741868
- SURF1: IAGP from ClinVar PMID:10443880; IAGP from ClinVar PMID:17576681
- SYNE1: IAGP from ClinVar PMID:25741868
- SYNJ1: IAGP from ClinVar PMID:23804563
- TAF1 (TATA-box binding protein associated factor 1): IAGP from ClinVar PMID:25741868
- TANGO2: IAGP from ClinVar PMID:25741868
- TARDBP: IAGP from ClinVar PMID:18309045
- TARS2 (threonyl-tRNA synthetase 2, mitochondrial): IAGP from ClinVar PMID:25741868
- TCF20: IAGP from ClinVar PMID:25741868
- TMEM67: IAGP from ClinVar PMID:19508969; IAGP from ClinVar PMID:25741868
- TNNT2: IAGP from ClinVar PMID:11106718
- TOGARAM1: IAGP from ClinVar PMID:32453716
- TTC19: IAGP from ClinVar PMID:25741868
- TTPA: susceptibility, IAGP PMID:7719340
- TWNK: IAGP from ClinVar PMID:25741868; IAGP from ClinVar PMID:27551684
- UCHL1: IAGP from ClinVar PMID:25741868
- UMOD: IAGP from ClinVar PMID:12414825
- UROC1: EXP from CTD PMID:19304569
- VAMP2: IAGP from ClinVar PMID:25741868
- VLDLR: IAGP from ClinVar PMID:25741868
- VPS13B: IAGP from ClinVar PMID:15141358; IAGP from ClinVar PMID:25741868
- VPS13D: IAGP from ClinVar PMID:25741868
- WDR81: IAGP from ClinVar PMID:16371500
- WFS1: IAGP from ClinVar PMID:19292454
- ZEB2: IAGP from ClinVar PMID:25741868

Genes annotated directly: IAGP from ClinVar (12):
- SCYL1 (SCY1 like pseudokinase 1)
- ASXL3 (ASXL transcriptional regulator 3)
- TRIO (trio Rho guanine nucleotide exchange factor)
- SHANK1 (SH3 and multiple ankyrin repeat domains 1)
- SOX6 (SRY-box transcription factor 6)
- SHANK3 (SH3 and multiple ankyrin repeat domains 3)
- CUL4B (cullin 4B)
- MARK2 (microtubule affinity regulating kinase 2)
- SEPSECS (Sep (O-phosphoserine) tRNA:Sec (selenocysteine) tRNA synthase)
- SMC1A (structural maintenance of chromosomes 1A)
- KMT2A (lysine methyltransferase 2A)
- KCNK3 (potassium two pore domain channel subfamily K member 3)
